# abnormal nuclear morphology during G0

Organism: Schizosaccharomyces pombe
Source: PomBase single-locus phenotype annotations

A physical cellular phenotype observed during G0 phase in which the size, shape, or structure of the nucleus is abnormal.

Genes whose perturbation gives this phenotype (2):
- rna14 (cleavage and polyadenylation specificity factor complex subunit Rna14): rna14-393 (amino_acid_mutation, Not assayed or wild type, microscopy) PMID:33823662
- nem1 (Nem1-Spo7 phosphatase complex catalytic subunit Nem1): nem1delta (deletion, cell growth assay) PMID:30116786

Further genes annotated to more specific terms (4):
nem2, aut12, atg7, atg6

Identifier: FYPO:0006667
Synonyms: abnormal nuclear morphology during cell quiescence; abnormal nuclear morphology during quiescence; deformed nucleus during G0; nuclear morphology defects during G0
Parent terms: is a abnormal nuclear morphology
Child terms with annotated genes: fragmented nucleus during G0 (4); elongated nucleus during G0 (2)
